autosomal dominant nonsyndromic deafness 76
Homo sapiens, Alliance of Genome Resources disease annotations

An autosomal dominant nonsyndromic deafness characterized by progressive or nonprogressive hearing loss with variable age at onset and typically is more severe at higher frequencies that has material basis in heterozygous mutation in the PLS1 gene on chromosome 3q23.

Identifier: DOID:0112167
Synonyms: autosomal dominant deafness 76; DFNA76; HEARING LOSS, AUTOSOMAL DOMINANT 76; PLS1-RELATED CONDITION
Parent terms: is a autosomal dominant nonsyndromic deafness
Evidence codes: IAGP association of genotype and phenotype

Associated genes (1):
- PLS1 (plastin 1): implicated, IAGP
